Transcription factor: CEJ1 (AT3G50260) (part 1 of 5)
Species: Arabidopsis thaliana
Database: AGRIS AtRegNet

DAP-seq targets, PMID 27203113 (12780):
AT5G60250, ATSIK, ATG8E, AT5G64180, AT1G49200, AT1G15385, GUN5, AT2G13116, AT5G05300, AT4G33730, SK1, AT5G20090, AT3G49560, AT1G54290, TCP24, MYB26, AT5G29560, M10, AT2G34670, HVA22H, IMD1, AT1G76610, AT5G49640, AT1G35550, RPS4,
YSL5, AT5G53710, AT5G55100, AT2G44798, LTL1, AT5G62820, PAP13, AT1G14345, AT1G63230, TOP3A, AT4G09690, PME61, PUP1, AT5G15620, AT3G20975, ICK5, KDTA, AT5G11570, TGA7, AT1G07970, WPP1, AT4G29850, AT5G54165, TRM5, AT5G19630,
TIP3;1, AT5G13340, AT4G02650, EXT12, AT1G16670, AT1G71940, AT4G18340, AT5G52880, HSFB2A, PER64, CYP51G2, AT1G64010, AT3G61750, AT1G05700, AT3G01311, AT1G05710, AT4G39753, 5PTase12, sks3, AT3G02370, LBD22, AT1G28685, WAVE2, FMO GS-OX3, AT4G11745,
SCR, AT1G32460, AT1G04430, AT2G30680, RD26, AT1G12320, iqd32, MUR4, AT1G07310, PYL6, AT4G33770, ARF10, GAE5, AT3G05937, AT2G30230, SUN2, AT5G50150, AT2G01920, AT4G28930, CCoAOMT1, AT4G38020, STRS2, RPF3, AT5G59360, AT1G53060,
AT4G11270, AT1G10040, SEP2, AT2G40233, ALL1, AT3G55070, APG3, AT2G02670, AT4G09640, AT1G75770, AT2G30630, AT2G17850, AT3G16940, AT3G25240, AT1G67640, AT2G15830, LSH5, AT3G52990, AT3G12460, AT1G32190, CPK15, ACA8, AT3G61829, AT4G16008, AT1G30455,
SYP32, GR-RBP1, CMPG2, AT3G44850, FZR3, RALFL32, WRKY22, AT1G65030, AT1G26940, AT5G57790, AT3G15115, AT4G11540, ARASP, AGL95, MYB1, AT5G55860, PMI15, AT5G28237, SHA1, IDD7, FRUCT5, AT5G18610, AT3G21330, RDM1, CIPK12,
AT1G54660, AT3G53140, AT2G39975, AT1G52820, ACX4, GOX3, AT2G39000, HXK1, PAPS3, AUG4, NRT1.5, UMAMIT26, AT5G43680, AT5G16650, HB-12, FAD8, PYL3, AT1G06070, AT3G29570, AT1G60240, AT3G25630, IBR5, ABCE1, XTH15, AT2G40780,
AT4G21060, MYB0, AT1G05870, PEX5, AT5G38197, AT4G17720, AT4G15955, CYP716A2, ARP6, AT1G31220, AT5G57370, AT4G22460, PSB27, PTAC14, CTR1, AT4G01140, IMPA-7, AT1G04930, AT1G01810, LCR76, AT3G55390, AT3G54000, ARP, AT4G35030, AT3G14200,
INVH, AT5G64790, ABCG22, AT2G37810, AT1G78110, AT2G43160, DOX1, WRKY29, VIK, AT1G02460, SK19, RPA70C, CRR3, GTA2, AT1G78070, AT1G27890, AT2G17110, MIR169c, NSP5, AT1G55040, AT2G47050, CYP71A27, AT3G60730, MYB68, AT2G24545,
AGL28, IRX15-L, RPS15, AT2G19572, AT1G23510, AT3G43840, AT2G03990, AT3G54500, AT2G22660, AT1G26660, SULTR1;2, AT2G44660, PRA7, AT1G63820, HAM3, DSEL, AT5G07152, AT5G47330, NDA1, XIE, AT1G20530, UMAMIT44, AT3G63070, AT5G19950, AT3G53910,
CHX26, CSTF77, AT2G33620, AT5G57010, CLE41, AT4G23432, AT5G10750, EMB2766, TPS12, AT4G00840, RLP36, AT1G64250, AT5G12240, AT1G23201, AT5G36210, AT3G59200, AT1G70150, XRN4, AT3G60245, FUT12, PMM, MYB106, ATB' GAMMA, AT3G53600, ABI4,
CRK18, AT1G67900, AT3G25640, FBR12, AT5G15040, BLH2, AT5G01732, AT5G60615, AT4G09170, DRNL, AT3G49668, CAX11, AT1G27213, AT4G18380, AT1G10850, AT1G63600, AT4G21926, KAN, WRKY55, MORF6, PTR5, AT4G17140, AT3G03776, CYCB3;1, AT1G71290,
ARPC1A, TRP1, PTB1, AT1G06640, AT5G63100, AT4G13120, AT2G27080, scpl25, ESP3, WRKY17, EMB2765, WAVH1, RALFL31, AT1G28610, AAE14, LPLAT2, GAUT13, AT1G09794, AT4G18950, AT2G44735, MAPKKK20, AT3G44410, CPK29, AT1G10410, AT5G56140,
AT5G07140, AT3G51500, AT2G40600, TCH2, AT5G40500, AT5G55507, AT5G23160, WOX11, EDA8, AT2G25210, AT5G18370, AT5G42050, AT2G46620, AT4G05586, AT2G01900, AT1G27285, AT3G10470, AT4G24977, AT2G04280, MYB33, AT3G06150, AT4G28450, AT5G54067, AT5G64430, AT5G66053,
AT1G19410, LEW3, ABAP1, CAT4, AT3G62907, GCP1, AT3G17712, HMA2, UBC1, TTL1, AT2G47850, AT5G08720, RVE2, AT5G23710, AT3G08640, AT3G58180, CAM4, AT1G19240, AT2G45060, DSK2, SHR, AT2G21520, AT5G50801, AT4G08280, AT5G15190,
SHP1, AT3G48030, AT1G70050, AT3G50390, MSS1, ERD15, AMK2, XT1, MCT1, AT5G55330, NTF2A, AT1G67300, AT3G22920, SAUR22, NUDT5, AT5G55010, RPS15AD, AT5G26680, AT2G17860, AT5G20060, AT2G25910, NHL12, AT1G64628, AT2G06140, AT5G02970,
AT1G28580, STH, AT1G67365, SSR16, AT3G46430, RFI2, PPa3, AT2G22080, MLO4, MC8, AT3G62820, AT1G48890, MEF8, ATK3, PIRL1, AT1G67035, AT1G68340, AT5G45113, AT4G12950, AT1G68820, AT3G57420, AT3G48425, AT5G64735, AT1G61065, RK2,
AT4G09890, AGL93, AT3G10720, RA-5, AT3G45256, AT1G04910, MIR171b, AT4G21740, Sadhu4-2, FBA2, AT1G48570, AT1G06750, AT1G11125, AT1G62790, AT5G51250, RANGAP1, MIR858a, AT5G16730, AT5G44060, AT5G17720, VTE5, TIP, NIG, AT4G04190, PSBW,
AT4G24610, AT5G09620, AT4G18500, CYP86A4, AT5G07760, AT5G10570, AT3G03870, TCP10, E2F3, AT1G58235, AT4G32350, AT1G48750, AT4G27280, AT2G40760, AT1G17360, AT3G59250, AT1G75640, EMB2271, AT4G03298, ATPMEPCRD, NET1A, AT1G72090, PCAP1, PDLP2, AT5G04000,
BETA-OHASE 2, AT4G20700, AT5G05330, PGI1, AT3G50230, PAP15, AT2G19806, GRP14, RAC3, URO, AT4G19770, AT5G08420, AT1G76590, AT2G48080, MYB114, AT5G44080, AT1G31319, EDA31, AT2G02830, AT3G21933, AT3G01430, AT2G28940, LOX4, AT5G62930, AT5G14890,
AT2G42080, AT4G10950, SDR1, AT1G02620, AT4G16060, AT2G33847, AT5G10150, MSL3, AT1G12310, AT5G01210, UGT84A2, XIJ, AT3G48940, AT2G23985, AT4G34215, SFR2, AT2G41380, LURE1.2, AT4G13615, AT5G61350, CYP76C1, MEE27, AT5G19440, BGLU47, AT1G53620,
ABI2, AMT1;2, ALPHA DOX2, FLA13, AT5G41450, AT1G25390, AT5G53070, CNGC5, AT2G28280, GDPD5, AT3G26080, AT1G61770, ATSYTF, AT5G45775, AT2G34250, LEA18, AT5G23330, AT2G39610, AT5G25280, RABA2b, AT5G14440, AT3G26612, AT3G42180, ERF4, AtS40-3,
CYP79B2, AT4G09580, AT1G23150, AT5G44260, AT1G10640, AT4G00165, GAMMA CA3, AT1G75050, AT5G22160, GGH1, AT1G48100, CPFTSY, ROPGEF2, AT3G13760, NAM, AT5G17510, DIS2, ASA2, AT2G29220, AT3G13965, AT1G05136, CYCB1;4, PRS3, AT1G76940, AT5G64640,
CINV1, AT2G43240, AT3G19470, AT5G13500, PSAT, AT1G31130, MUS81, WRKY38, SBP3, SIP1, AT3G51110, MPK6, DEL2, AT1G04670, AT1G68810, PCL1, YUC6, AT5G06560, IQD25, PEX12, AT5G24350, AT5G14090, AT5G49900, SOS3, AT4G22290,
AT5G14495, MRL7, MAKR6, AT3G21215, ERF13, AT1G30475, AT4G16146, AT5G65590, ARR3, AT5G06210, AT1G20920, AT2G37670, MPK11, AT3G42850, RHS12, AT5G02590, AT2G37190, AT1G15670, HOG1, AT3G06640, MYB65, AT5G17670, AT3G20650, AT3G22430, AT1G80630,
AT5G03000, AT3G56610, AT2G21300, AT3G46730, AT2G34240, RIP4, ABCG40, AT2G21440, AT2G35970, AT5G39560, RCI2B, AT4G05400, AT1G20290, AT5G22390, AT1G80530, PDCB3, AT1G67856, RPT2b, AT5G22150, AT2G47360, AT5G54990, AT5G13970, AT1G11730, AT4G21890, AIRP1,
AT1G35600, AT2G43620, AT2G27315, AT5G65860, AT4G20320, AT5G05820, LHCB4.3, AT5G09390, AT4G18335, AT5G16380, EDA40, AT4G22870, AT4G10480, AT3G01570, bZIP5, SNOR95, AT1G16850, ALDH5F1, AT2G28600, AT2G35640, AT3G41761, RSW3, AT3G17675, AT1G11550, AT1G76970,
AT2G15345, AT3G02430, SDP1-LIKE, ABCB7, AT5G41710, AT2G17500, AT1G55430, AT2G32340, VIP1, AT4G27560, AT5G16280, AT5G25600, AT3G45500, AT4G01400, AT1G23980, RABA1f, ERF9, AT5G18600, AT3G58270, AT4G23820, XW6, AT3G55720, HGO, AT4G24090, GDI1,
AT5G01595, HSP93-III, HIPP20, MYB55, CRF4, AT3G52055, GCN2, SAUR29, AT1G53370, AT5G26622, AT3G15220, EXL7, ADT1, AT1G29270, NAKR3, AT1G07030, HEC3, AT1G61600, AT3G13672, LAS, AT1G56270, DMR6, AT5G20220, MAPR3, FAR5,
AT5G55580, HAT14, WRKY57, MURE, SRF7, AT1G18280, AT2G03320, NUDT2, HPR3, AT1G38149, REN1, SVP, AT4G15990, LEA, YLS9, CIPK18, IND, LCR37, GH9A1, AT3G24240, AT2G45390, AT3G27220, SBE2.1, CCT1, AT1G59960,
AT3G13650, RR10, MYB30, A/N-InvC, PUP14, AT1G71370, FAD2, CIPK2, MYB113, AGL71, AT5G44040, XIP1, CXE18, TBL26, AT4G27585, TLP1, AT3G52470, RABA1e, AT2G17540, AT1G72700, HSP17.6A, AT3G18950, Mik, AT3G04900, PAD2,
AT2G16230, AT4G12432, AT3G21960, AT5G56460, AT2G31460, AT1G17615, SULTR1;3, AT5G19172, AT3G52870, FAB1A, AT4G36150, AT4G03600, CRK31, AT5G65615, AT5G52070, AT5G46640, AT4G37895, AT5G58375, AT1G77830, ETO1, AT2G17030, AT1G64700, AT3G04750, ANNAT3, PAP8,
AT1G73875, AT3G23840, TOC75-IV, RGL3, AT5G59990, AT3G03460, AT1G02160, AT1G04770, AT3G15810, AT4G01350, HSD5, AT1G63300, MUB5, GSTT2, SOS5, AT1G24068, AT3G48600, AT1G62010, COX17, PAP2, AT1G36060, AT1G55221, PUB4, MSRB4, PIA1,
AT5G05230, RR20, eIFiso4G2, FBH2, AT2G28080, NAC058, IPT5, AT5G35510, AT1G05150, WCRKC2, TRX3, AT1G12230, ERF73, TBL33, NIP1;2, AT2G14070, AT1G08110, ARR7, AT3G19370, AT2G01260, GPX5, DIN10, AGP41, AT1G13390, G2484-1,
AT4G22490, DAU2, AT1G10747, PUB49, SEF, AT3G17998, AT3G47170, AT1G15850, AT2G38630, ATRER1C1, AT5G27606, AT2G20230, AT1G55550, SKU5, AT1G02070, AT1G67620, AT3G10080, AT3G55140, ERCC1, PDLP3, MBD13, PLC5, USP, PHOT2, AT3G50295,
AT5G48590, AT1G48970, AT2G14255, NAXT1, AT1G23250, AT3G05980, AT1G28140, AT2G28120, AT1G35510, AT3G46300, AT4G11911, AT2G19150, AT2G32415, AT1G14580, AT1G30310, AT5G35090, EXL6, PGP1, AT1G04150, AT1G13930, AT5G09820, HSFA9, AT1G70200, AT4G36050, ROPGEF5,
AT3G59660, AT2G23067, AT3G15534, CEP2, AT3G03150, TH8, NTMC2T2.1, MAPKKK21, AT4G39810, ADF9, RABE1b, MYB69, AT1G11950, AT1G72160, AT5G03060, AT1G06720, MYB42, AT3G09360, AT2G02620, AT1G19200, AT3G46260, LCR55, AT4G11990, ABCC4, PYL7,
AT5G63130, ABCG34, ARGOS, AT2G28460, SCL8, FLS1, AT5G66440, UMAMIT32, AT1G18030, PETE1, AT3G61080, HTB1, AT3G12970, AT3G14870, AT3G13480, AT5G38490, AT3G59052, AT1G03710, AT3G56760, AT1G30870, AT1G03620, FPF1, BZIP34, TAT3, HSF1,
AT2G20350, AT5G05020, AT1G52670, AT1G73550, WRKY69, cwINV4, AT2G03955, FYPP1, AT4G16500, Phox1, AT1G31175, AT2G05920, DEP, AT3G14431, AT3G29060, AT5G14370, GAE4, AT1G34150, FRL1, GGT1, BAG5, AT3G52220, PAP85, IM, AT4G15953,
EDA18, AT4G16940, EXPB2, AT3G24600, AT2G41312, AT3G04490, AT1G69572, AT4G35940, AT1G45248, AT4G24070, GR-RBP3, KLCR1, AT4G19140, AT1G78750, AT1G13470, PHO1, AT5G02870, SKS6, AT4G19452, AT4G16070, AT3G01325, AT3G44630, AT1G04778, AT5G23950, AT3G24840,
AT1G20967, GAE6, AT2G28360, AT2G37700, HSFA3, CYP76C2, AT1G26730, AT4G27657, AT4G11040, AT1G56660, AT5G21105, PAE1, AT4G24805, TRXF2, AT1G06265, COPT3, UBC26, PR5, AT3G29788, CRK20, AT3G57030, RANGAP2, AT5G55410, AT1G35690, CSLD2,
CEJ1, CYP706A3, AT4G15660, AT5G51030, AT5G11425, AT1G23940, AT2G42270, BLH4, AT1G69900, AT5G27715, CINV2, AT3G53990, AT1G35570, AT4G09760, AT1G77405, AT3G21120, ALIS5, AT1G56500, AT4G02360, AT4G19720, AT5G21020, AT5G59385, AT3G22057, AT5G45520, AT4G34670,
AT4G15240, WIN1, AT3G13275, AT4G08540, KRP2, AT2G43540, PUB19, AT5G65540, AT3G03440, EDE1, AT1G44810, ARK2, GPT1, AT2G47120, AT1G69190, AT1G33102, cPT4, AT1G30320, AT1G49110, AT1G02870, AT3G13070, AT3G59370, AT5G05190, AT5G16090, LAC14,
DMC1, ACD6, AT5G07950, MYBL2, AT1G47340, AT3G45880, AT4G24320, AT1G02660, AT3G08670, RPT2, AT3G42860, MIR390a, AT5G63240, MCM6, AT5G16336, FLA15, AT1G53785, AT5G59450, AT2G21130, TSD2, FLS3, AT1G75580, MYB59, PFD5, AT2G34330,
AT1G16500, MPPBETA, LAC16, CYP79F1, AT4G18250, AT5G12410, AT2G16367, AT3G52630, HD1, PLP9, IAA16, AT4G12830, AT4G19980, AT1G03350, MRB1, PLSP1, AT1G06340, AT4G03010, AT3G27027, AtHB23, AGL72, AT2G05632, PUB8, ECB2, GBF2,
AT4G22240, AT1G21528, AT2G01220, TAP38, TIP5;1, TAS1B, PPCK2, GLR2.8, TTL4, AT2G38000, AT5G55340, AT1G18490, AT4G19830, AT1G76600, AT1G01210, MGT7, AT1G64610, AT2G23120, AT5G66558, EMB2756, IDD12, EIP9, AT1G21695, ML5, AT4G19730,
GDU6, TUA3, PPK1, AT5G10800, AT5G03795, AT5G13250, DIT2.1, AT2G45290, AT2G36854, AT4G30570, AT2G24735, AT2G33830, GA3OX2, ZAT6, AT3G07350, CYP98A3, AT1G01930, AT4G32090, AT1G09150, AT5G66970, TTL2, ftsh10, AT1G11940, PBC2, TPR12,
AT5G66270, IPMI2, AT2G42240, AGL42, DRB3, AT5G25422, CIB5, AT4G26230, AT2G41800, RHD1, FER3, MIR395f, TPR15, AT2G47010, PWD, MUG6, XRN2, AT5G14900, AT4G37432, AT1G54260, MLO3, GRP3S, DABB1, AT1G24577, AT5G22930,
AT2G18770, AT3G21320, PLDALPHA1, MTO1, AT2G25355, AT2G31410, SIGF, AT4G15765, OFP1, AT1G67650, AT4G30170, AT3G24180, AT2G40640, CAF1b, AT1G19500, AT3G10030, AT1G55915, AT3G06070, ADT5, CLASP, AT1G50690, HCS1, emb1067, AT5G15140, bHLH38,
AT2G38800, AT4G10170, AT1G75810, AT1G10320, CLPS5, SSL2, AT4G16460, AT3G61660, AT4G36090, BAP2, CSI1, AT5G41620, AT2G14045, RALFL34, AT5G08540, AT1G23052, NRT2.5, TPS03, SEH, AT3G11810, ZEU1, AT5G01200, AT5G58680, AT1G62240, SAP7,
CML11, BAC2, tny, AT1G80950, AT4G35730, AT3G50180, AT3G03580, AT1G80850, AT3G24330, G3Pp1, AT4G12170, AT1G48870, FER, AT3G59350, AT5G28442, HA7, AT3G21040, CYP86A7, AT4G13550, AT1G51440, RLK1, AT1G17230, MIZ1, PYL2, AT2G35200,
AT1G17540, AT3G59290, CPK32, BPM4, AT1G17744, AT1G34418, SRF5, AT2G28020, AT2G12462, MBF1B, AT1G48960, AT3G57400, AT5G23155, AT3G03270, AT2G18090, ENODL22, PBS1, AT1G61780, AT5G15570, AT5G06930, AT1G76170, PREP1, AT4G32640, CLE5, AT4G15620,
AT3G44150, AT4G31985, SCN1, AT3G47800, PI-4KBETA2, COL5, ARAD1, AT1G11360, AT3G33575, BEH3, AT4G34540, AGP31, ATM, AT2G41360, PYR4, AT1G78990, AT3G60070, GulLO3, AT5G57710, LSH3, COR314-TM2, AT1G34097, AT5G08760, AT3G57790, AT5G21080,
AT1G80745, AT1G77550, AT1G60060, AT5G10730, NAC067, AT1G76460, PRA1.G2, ABCA8, AT4G01960, EIF4G, AT3G22410, GolS4, SYNC3, CASP2, AT4G16563, EMB1303, P5CS2, EMB25, MIR838, AT1G66760, AMP1, AT1G28570, AT3G29075, AT3G54800, AT1G70220,
GAMMA-H2AX, AT3G27550, AT1G58460, AT2G44340, RAD51B, RKF3, AT4G12065, AT3G53830, AT3G53380, AT3G19970, AT1G03240, LTP, AT1G15825, TEM1, AT2G29620, AT1G66130, ORP4B, MCM8, DOG1, AT2G40290, AT4G19150, AT5G07800, AT3G09540, AT3G60800, AT2G24340,
AT4G20325, emb1187, AT1G18120, AT3G49400, AT5G33280, AT3G22970, AT5G14030, AT4G10720, AT5G53440, AT1G11220, SPL, GSTF10, AT1G24130, GRP2, AT1G19490, AT5G41120, RD19, AT4G16442, AT1G63550, FLP, APT1, UMAMIT20, AT4G00530, AT4G37190, AT3G22540,
CIPK13, AT5G08090, AT2G17940, ATMPK8, AT1G68960, EMB1968, CEF, PERK5, CRF1, AT1G60095, AT1G04330, NIT3, AT5G47950, IAA10, AT2G16800, GLR1.3, AT5G53150, AT1G10530, AT1G19400, ARI7, CCC1, AT3G61820, PMR6, CLE13, NOA1,
HB-2, AT2G46915, TOM22-I, CRF7, ATN1, ZIP2, MC9, SULTR4;2, AT2G23900, AT5G32450, SYCO ARATH, GSL11, AT5G47590, PAT1, AT1G68552, LYK5, AT3G52740, AT1G14450, AGT, BRXL4, TROL, AT5G44565, ChlAKR, AT2G38410, AT4G38250,
AGC1.5, MC7, XTH18, RPK1, AT4G37620, AT2G45360, AT5G46820, AT2G38010, BSK7, GGPS6, AT3G25130, AT5G51960, AGF1, AT3G62097, AT3G22800, CNGC15, AT1G76640, AT4G19430, AT1G58120, GB2, CYP706A1, DMP1, AT5G61495, SULTR4;1, AT4G12650,
AT1G69485, AT5G60966, AT5G62560, GLR2.3, AT1G64180, SZF1, AT3G02740, ENT4, QWRF6, CYP94B2, AT1G73440, AT1G11770, ANT1, AT2G31018, UMAMIT43-psi, DPBF2, AT1G74780, AT1G10585, AT3G50910, RLP26, BSL3, AT4G00870, AT2G36600, AT1G79890, AT3G44450,
LOG3, PIP1;5, PDF1.4, AT3G55580, 4CL2, MES10, AT4G30500, PAP25, AT1G67910, CTL2, AT4G15980, AT4G14060, AT1G48280, TOC1, VCR, AT3G16280, AT1G07860, AT5G20200, AT3G22980, AT1G78410, AT2G24240, AT4G10650, AT1G67340, EBF2, AT3G01185,
AT2G32020, CRR28, AT5G23575, AT3G60860, PDF1A, OPT5, AT5G13310, AT3G56810, EMB2795, AT2G35637, AT5G57400, AT3G51670, AT1G31258, AT1G73850, AT2G12950, MAC5C, AP2, AT3G60966, MIR172a, AT5G54045, MEE20, AT1G12960, CRSH, AT5G41030, LAG13,
OBE1, AT1G23300, AT1G22030, LPA2, AT1G75370, AT2G29150, AT5G17360, AT4G36032, bHLH39, Z-ISO, UND, AT3G24530, AT1G23390, GlcNAc1pUT2, NAC050, AT1G18960, AT5G55360, GER2, ABCG29, AT5G14360, MYB51, VPS24.2, AT3G58000, ProT3, AT2G33690,
PBD1, AOX1D, AT1G17520, KCS4, AT1G67280, AT2G36030, PDIL1-5, PRA1.B1, AT5G22690, NF-YC6, AT1G29290, CYP705A8, AT1G80750, AT1G68710, ARIA, AT4G08330, SAHH2, LKP2, AT1G51840, emb1997, TOPP5, AUX1, SFC, AT3G09190, AT5G43100,
ABCF1, AT3G45050, KCO2, ATU2AF65A, AT4G35905, PHYA, AT4G25020, AT4G29240, AT1G73320, AT2G20170, AT2G25330, CID12, AIG2L, SGP2, RL6, AT5G24080, AT3G48220, NAC046, TAF15b, AT2G45590, IDD14, CSY1, LBD37, AT4G10695, LACS3,
AT1G16450, AT2G38870, CAD9, ADC1, AT5G41270, ORC6, CER1, ABCI1, AT4G19800, AGL77, AT2G20250, STN7, RAD51C, BG_PPAP, CYSD2, AT4G20210, AT2G19803, AT2G43120, AT5G49110, AT1G63480, AT3G54550, CYP71A21, emb1692, AT1G22420, LAZ5,
AT3G48020, TUB1, AT2G17740, AT1G18940, KNAT6, ETP1, AT1G62510, AT4G33945, ACT7, MST1, AT5G35965, RTFL19, AT2G01023, AT2G46630, ACT11, AT1G77660, EXLB1, AGP2, AT1G55615, WOX1, YAB2, AT3G07860, AT4G31115, MYB95, MSH1,
RLP38, THFS, AT1G31050, YAB5, AT3G12420, AT3G11920, AT3G44430, UNE5, WNK2, EXO84B, RAN2, AT2G26450, AT4G29905, AT3G02100, AT2G28050, LSH2, YY1, SYP23, AT5G38710, AT5G47600, 3xHMG-box2, MIR779, PGL2, AT3G21290, AT5G25265,
AT1G03910, AT5G66010, GalAK, KEA6, AT3G25221, AT4G30230, AT5G25070, AT1G15840, AT1G30130, CAM3, AT4G10810, AT5G07600, FBA1, NRT1.1, AT1G72760, AT3G50940, AT1G34510, AT3G50800, ACA1, FUC95A, AtIPCS3, AT2G43690, MYB3, AT2G25130, ETC2,
AT5G48550, CHX14, UBP2, CSN5B, NPL41, AT5G63380, AT3G12410, PSY1, MBD7, AT2G21290, AT1G73760, PSBP-2, PDS1, EXPA9, SUE4, BON2, PDCB5, AT5G10350, AT1G72620, FBW2, IPT1, ROC4, GolS6, AT1G66900, AT5G37620,
AT3G44080, WCRKC1, AT2G41770, AT1G78910, AT3G27130, AT1G51540, AT1G70550, AT2G41391, OBP1, APS2, SPL1, AT1G48650, AT3G25577, AT5G55893, SIP2, CEG, SVR1, AT1G14330, MOT1, RHD6, RPN1A, AT4G00955, ATL63, AT4G38200, AT1G05835,
ERF38, TRM33, AT5G64395, CYP709B2, AT2G40050, AT3G50650, AT5G40290, CUC2, AT5G46170, AT3G61260, SERK4, AT1G25370, AT5G04880, AT5G05830, AT5G67220, AT1G49470, AT2G09187, ACR3, AT5G27370, AT1G27040, AT5G11620, AT1G51405, AT2G04900, AT5G57391, AT4G16260,
sks9, AT5G22080, AT1G09390, AT3G31314, AT5G54030, LIG1, AT3G14920, AGO3, AT2G24580, AT1G78720, KT5, PYK10, FLA9, AT1G18560, LAC7, AT5G42840, CLS, HAC5, AT2G19410, CAX3, AT3G20820, ZIP10, TRM23, AT1G66190, AT1G79870,
MED32, AT4G07825, AT3G07230, CPSF30, AT2G45620, AT3G43175, AT5G26960, AT1G60000, AT4G19460, ARPC1B, AT1G07615, AT1G03935, AT2G04520, AT5G58540, AT5G18220, AT1G36210, AT3G12130, UBA 2, AT1G22980, DGK1, AT3G09870, AT1G61420, AT3G06995, CCR2, IQD16,
AT1G33440, TOM22-V, AT4G10540, AT2G12461, AT2G45750, PUM23, AT5G50740, CYP86A8, AT1G64618, AT5G02385, PUB26, AT5G20670, AT1G10610, AT3G26610, CYP71B23, AT1G72600, AT2G27130, EXLA3, SUC5, AT3G29773, AT5G37270, AT3G61160, AT5G15050, TOR, THE1,
AT1G21380, CYP81F2, AT5G22791, SNX2b, AT1G50140, AT4G13860, AT4G29360, ckl7, AT5G25550, AT5G19025, MYB16, GAMMA CAL2, AT2G35910, AT1G28070, AT1G55365, AT1G77200, AT5G40830, AT5G09700, KEG, AT3G55430, AT1G04560, AT3G55960, AT1G53600, AT4G11350, AT3G14890,
AT4G22635, AT1G59880, AT3G51370, AT1G26850, TH1, AT3G28430, AT2G31560, AT3G07565, AT3G10460, AT1G06590, UBP23, AT1G71680, AT5G19970, AT4G12520, AT2G35945, HB16, AT3G49880, AT2G03020, AT2G03380, AT2G25690, AT1G12160, LTP2, AT1G55230, XTH10, AT1G70110,
AT1G65484, BGLU33, EXPA14, IQD24, GONST2, AT3G29644, AK-HSDH I, AT1G21540, APK1A, AT2G45500, AT3G55780, AT3G51440, AT3G13150, WIP3, PSBQ-2, AT1G15920, AT5G61660, AT5G13210, REP, GALS3, AT1G22230, WRKY58, AT2G40240, AT5G08320, UNE2,
AT1G06250, AT1G08440, AT4G17350, AT1G47485, AT1G20480, LHCB2.3, AT3G48550, AT3G55920, AT2G33051, RPS17, AT3G13010, AT1G17390, ORA47, AT3G01790, RTL2, SLOMO, AT5G61570, MUM4, AT1G23149, AT1G20360, AT2G26511, AT5G15010, AT2G35615, AT5G06570, AT3G01950,
AT2G47020, AT5G23280, TBL19, AT4G01865, AT5G57510, AT1G44920, AT2G20784, AT3G28321, NCED5, AT4G23670, AT1G75360, BCAT3, KCS10, AT5G34930, AT1G23030, ANNAT1, AT5G02890, AT5G67460, AT3G49460, AT2G36470, PHB, AT3G17670, DIC2, CYP707A4, AT4G30662,
DFR, AT3G09032, FLA2, AT4G22217, AT4G05500, AT1G14590, AT5G49850, SYP42, PEP7, AT2G37100, AT3G07195, AT4G19510, LARP6c, AT1G78260, AT3G22072, GTR2, AT2G32210, MIOX2, AT5G62290, GIP1, IQD11, AT3G04550, AT3G43610, AT1G08845, AT5G62440,
PSAD-2, AT1G15430, AT3G20360, AGO4, PME1, AT1G07901, AT3G04732, LAC8, AT3G27140, AT3G01450, CKX3, AT1G01310, AT4G02320, AT5G56400, AT1G13050, AT5G15400, AT1G73390, AT5G26730, AT4G25790, AT1G55690, GDU2, ATCHX13, GGPS2, ATG12A, AT3G55470,
AT1G47610, AT5G01160, AT1G14470, AT2G44400, AT5G47830, AT4G05556, AT3G21295, AT3G47341, SYP21, AT3G61980, AT1G10340, OPR3, AT2G19120, AT4G14905, ATTPS6, CER2, PAL4, AT2G20950, AT2G40270, AT4G39050, NDL1, HB27, MYB70, AT1G11670, CLT3,
AT2G01810, AT4G29610, AT4G00005, AT4G39590, AT5G06520, HB25, AT3G04590, AT1G71690, AT1G19900, BTI3, AT1G20460, AT2G40560, AT1G07135, AT3G43660, AT2G44970, ARF2, AT2G17930, PFK4, AT1G29025, smB, ANX2, AT3G17290, AT1G50410, AT3G53611, Tic20-II,
AT4G24440, NFD2, AT3G23633, KAK, AT1G06149, FKD1, AT1G63830, AT1G22550, AT5G25080, AT3G46800, AT4G16267, AT1G14040, DOF2, LPP3, AT4G02170, AT2G23300, AT4G25170, ELF4-L1, AT1G53540, GLR2.9, AT1G71480, AT2G04100, SKIP2, AT1G20120, AT2G04170,
AT5G05282, AT3G11180, AT1G77170, AT1G73885, AT5G19110, AT1G65950, AT4G39680, AT5G61510, TIP4;1, AT4G33760, AT2G01275, AT3G49650, PFA-DSP2, OFP11, AT1G52870, MYB93, ABCB22, EDA6, AT5G37445, AT3G16370, MAKR3, AT1G17277, NEK6, AT3G60238, AT1G50270,
AT3G21100, AT5G25750, WRKY18, AT2G39100, AT2G17033, AT1G71490, AT1G79245, AT1G33785, HDA9, AT3G15290, AT3G22180, AT1G13755, NUB, AT5G11850, PRMT10, AT1G74940, ACYB-2, DHS1, AT4G39200, AT3G31068, AT1G75388, AT1G51355, AT1G50450, RIC6, GLOX1,
IGMT1, AT3G11560, AT1G60580, CAC1, AT1G01225, JAL33, AT2G41160, CYP71B30P, AT1G52660, AT1G55000, AT3G15680, AT2G04080, KCS1, AT2G37530, RD20, ADK1, delta-ADR, ZIP8, AT5G39090, DGR1, AT3G54366, NRAMP5, AT4G26820, AT5G62620, CYP71B5,
IAA33, FU, AT5G51080, TDF1, ELI3-2, UMAMIT28, MIR157a, AT4G14240, MAPKKK17, CAC3, TET15, AT5G55680, LATE, AT2G15765, MYB76, AT5G42570, AT5G59662, AT1G48610, SYP31, COR27, AT1G31450, AT5G49770, AT3G08890, AT3G05610, AT2G41890,
AT3G07750, RPL18AA, AT3G09830, AT5G22460, AT3G07820, AT2G47280, ELIP2, AT4G04340, AT2G28690, AT1G75550, AT4G26055, AT5G58020, AT4G18970, AT1G11390, AT5G41908, AT4G12290, NAC069, AT4G16380, ROT3, AT1G21327, MIR399b, AT2G17670, AT3G08780, TCP11, AT4G38401,
PDIL1-2, COR15B, ERD14, ROPGEF1, CYP81F4, CRR21, AT5G50011, AT5G14700, AT3G50210, AT4G22160, AT5G10630, AT5G56960, RTFL1, PYL4, OFP6, AT1G04280, AT5G62660, EXO70C1, AT2G05765, AT2G46380, AT3G08630, AT1G63470, AT3G14510, CAD6, AT4G18670,
AT2G27660, HSFB4, AT5G36930, XPB2, AT1G21738, AT3G50925, AT3G29970, WVD2, OEP16-3, AT3G55573, AT1G48780, AT3G25480, AT3G27640, AT5G37470, AT3G10910, OMT1, AT3G26560, AT1G22720, KCS5, AT4G30097, AT4G21213, AT3G49925, AT2G20060, AT5G60930, AT1G01500,
ICME-LIKE2, CYP89A3, FLA20, FER4, AT2G36240, AT2G34355, AT3G19610, HAT1, AT1G76870, AT3G45638, AT3G14240, TPPH, NOF1, AT5G62730, AT1G36395, SK20, AT3G16670, AT2G01480, AT2G35208, PDE135, AT5G40040, AT4G09810, AT1G55160, AT3G10120, AT5G11930,
AT3G07300, AT1G76240, AT1G44960, LHCA2, AT5G62650, AT5G13720, PRA1.B2, AT3G56600, pEARLI4, AT1G22767, AT1G30590, FLA17, AT5G53420, AT1G15090, AT1G45688, AT3G02910, AT2G35155, AT5G35100, MFP1, AT1G35180, CYP71B2, AT5G09890, AT4G28410, AT4G10600, AT4G02325,
AT2G20320, BCP1, NIH, AT5G42560, MLP423, ATH9, AT2G16210, AT4G16550, AT3G53190, AT2G45820, AT5G54531, AK-HSDH II, AT2G33400, AT2G34300, AT1G05640, AT3G46250, AT1G78995, DAD1, AT1G75590, AT2G34820, AT5G49780, AT5G11770, STP2, PSD3, AT5G38680,
AT5G21910, AT4G28100, IQD19, AT5G04170, GATA2, AT2G01034, AT5G15581, AT5G03600, ROC3, AOS, AT5G64250, AT5G17340, AT1G35435, AT4G17420, AT1G69580, AT3G07120, CS26, AT3G45470, ABCF3, MNP, AT1G75230, AT2G28040, AT1G23100, AT5G35730, PGPS2,
AT5G15300, AT4G01040, AT1G69860, AT5G61390, EXO70A3, TPK4, AT1G25570, AT2G28440, AT1G62975, AT5G42825, AT1G20130, MPK19, AT5G17600, AT3G54100, AT5G16740, MDHAR, HSL1, AT1G47830, AT4G01023, CPK24, AT1G16310, AT4G31010, AT4G02250, AT2G19790, PAC,
PGSIP4, AT1G79030, AT5G45690, AT1G74640, PGR7, CXIP2, SVL2, AT3G21380, AT5G50500, AT1G62310, DUO3, NGA4, GTE2, AT2G16340, PIRL8, AT4G21745, AT1G24600, AT1G55440, AT2G36632, AT5G50830, AT2G26240, AT5G25440, AT2G32040, BGLU31, AT4G34450,
AT1G33260, AT2G15960, AT5G17780, BIP2, KNAT4, AT3G17640, GTF2H2, AT1G36732, AT5G54300, HVA22B, AT1G19170, AT1G77800, TPR1, AT3G07290, AT1G72820, SYP61, AT5G08520, NOL, AT2G48160, AT2G28450, AT5G41612, CSLD1, RAP2.1, AT5G20970, AT3G20966,
AT5G41860, PPR2, CYP78A6, AT3G07025, AGP14, AT2G41060, CIPK22, RBL1, DL1E, ATCOAE, CKX4, AT4G11410, AHL19, UMAMIT47, TLP8, RABA6b, AT1G78560, SOS1, AT2G24480, CHAT, AT4G00238, AT3G01730, PARVUS, AT1G09130, AT3G51660,
MED9, AT1G62660, AT2G27229, NPU, AT3G28690, AT1G53450, AT2G33090, AT3G59780, AT4G09160, AT3G28900, AT2G45460, AT2G47720, XYL1, HAT22, AT3G05500, AT1G79170, AT3G29300, AT1G26090, AT4G26980, alpha-ADR, ABA1, TLP2, AT5G52130, AT5G07670, AT3G27965,
AT1G21530, AT3G14220, ERD9, GATA19, AT5G59140, AT5G35935, AT3G62260, BBX17, MGP, AT1G80170, AT5G46030, DRT111, AT4G30370, CSP41A, PUR5, GDU4, AT1G70020, AT5G55855, AT4G24910, AT3G51620, BAG1, AT1G61415, ATPC2, AT1G67792, LTA2
